Cholesterol uptake (Chole uptake)
Therapeutic Target Database, clinical trial target



Drugs by highest clinical status
Phase 3: PAMAQUESIDE (modulator)
